Relations of Homo sapiens SRP19 in MSigDB transcription factor motif sets, through Pathway Commons

SRP19 has its expression controlled by ATF6; ELK1.